IkappaB kinase activity
Bos taurus, Gene Ontology annotations

Catalysis of the reaction: ATP + IkappaB protein = ADP + IkappaB phosphoprotein.

Identifier: GO:0008384
Parent terms: is a protein serine/threonine kinase activity
Aspect: molecular function
Evidence codes: IBA biological aspect of ancestor; IEA electronic annotation; ISS sequence or structural similarity

Genes annotated directly (3):
- IKBKB (inhibitor of nuclear factor kappa B kinase subunit beta): contributes to, IBA | enables, IEA; ISS
- CHUK (component of inhibitor of nuclear factor kappa B kinase complex): contributes to, IBA | enables, IEA; ISS
- IKBKE (inhibitor of nuclear factor kappa B kinase subunit epsilon): enables, IEA
